Organism: Homo sapiens
Source: ChEA3 tissue library, fibroblast
Content: genes co-expressed with the factor in samples of this tissue

Co-expressed genes (300):
MYORG, KCNH8, RNF125, EYS, ADGRG2, C4BPB, SACK1F, GADL1, EDA, SPATA6L, ATP10B, ZNF471, RP11-153M7.3, HTN1, CFAP69, LDHAL6CP, IYD, PCDHA4, RP11-307A17.2, TPH2, SLC34A2, FGF17, AL023806.1, AKR1B15, SERPINA10,
NLRP12, MYLK3, RDH16, ARHGAP15, REXO1L1P, LEFTY2, HTRA4, RP11-536C10.3, GYG2P1, FAM47E, PDE6A, IKZF3, SORCS1, HTR1E, CALCR, CCKBR, UNC80, COL28A1, MCF2L2, ANKLE1, SLFN12L, TRAPPC3L, COL6A4P2, FZD5, AC008072.1,
ZC3H11D, LINC02898, KEL, GLIPR1L2, RGMA, CFAP107, SLC5A9, LEFTY1, CCDC125, RP11-484L7.2, AP002962.1, MARCHF11, ACSM2A, DIO3, CER1, CLVS2, EPPIN, PRRG4, FAM184A, INTU, C2orf81, STK33, XKR9, CNTNAP2, RP5-1000K24.2,
SLC14A2, ZNF793, KCNB1, TIGD1, L2HGDH, ASPA, CYP46A1, B4GALNT2, EPB41L4A, POU2AF1, KLRD1, CCDC122, ANKRD36BP2, CNGA4, PGM5P2, PCDHA10, CTCFL, ERVW-1, FAM227A, SCART1, DNAAF1, CTD-2311M21.2, RP11-74M13.4, KIR3DX1, FSIP2,
VWA5B1, FCRL5, STARD8, FAM228B, IGFL4, CR1, FCAR, FAM221A, SEC14L6, SGSM1, WDR72, B3GAT1, CEACAM22P, ACOT11, FBXO15, RAB17, GOLGA2P5, CHP2, TMEM182, CFAP97D1, HERC2P5, HERC2P8, SHISAL2B, SOX17, GGT6,
PTPN7, TECRL, EOMES, NTRK3, ALPK3, MDS2, POTEC, AC156455.2, FBN3, DCDC1, PARP15, TCF23, CFAP221, TCAF2, OCLN, USP49, TMEM121B, CYP4F8, SFTPB, ARL11, CD84, RASSF6, NOS1, OR4A14P, TRIM73,
LILRB1, CIROZ, TMC2, CHST6, ABCA13, ZNF169, OPHN1, MZB1, HELB, SLC22A25, GNRHR2, RP1L1, PLEKHH1, ZNF674, RP11-9J18.1, REL, CYP1A2, ZKSCAN3, TNFRSF9, ADAM32, SLC24A2, OTX2, ZSCAN30, CCDC88B, ELMO1,
SIGLEC8, UGT2A1, CCDC30, CCDC144A, ATP1A4, TRIM58, BMP7, NCMAP, INO80C, OPRD1, LY9, WHAMMP3, NXNL2, ADAMTSL3, TMEM212, ZNF506, ESR2, GSG1, SLCO1A2, YWHAQP5, ONECUT3, XRCC2, RP1-274L7.4, RP11-402K9.1, RP11-40A7.2,
TERB1, FMO5, TSPEAR, FAM153B, TTC6, RP1-76C18.1, RP11-526A4.1, PRR19, SEMA3E, TOR1AIP2, STRC, SLC13A5, ZNF519, TBC1D32, SIDT1, DGKB, PAN3, ODF2L, PKD1L2, ANXA13, CD163, NIBAN3, PTBP2, TLCD3B, TNR,
CACNB4, CTD-2554C21.2, TMC6, ATP1B2, ZNF670-ZNF695, WHAMMP2, SPN, SDR42E1, UNC13C, SPTLC3, TMEM150C, ALG11, AC073333.1, TMEM105, AC110926.4, ORC4, PTCHD1, CYB5R4, TBL1XR1, KYNU, CA5A, TSLIG3C, HERC2P9, ADH4, GNAL,
LYL1, CPN2, MYO1F, PRLHR, NOPCHAP1, TRA2A, NWD1, RPS6KL1, DSCAM, NR1I3, TMEM170A, SEC14L5, PINLYP, ALOX12P2, MEFV, SRSF6, TOGARAM2, SOX7, CCDC169, LILRA6, LRIG2, RP11-10O17.1, CXCR4, SMAD2, ALDH1L1,
GRIK3, DYNAP, ZNF814, RPS6KA5, NAIP, MPV17L, VSIG1, TTYH1, ZDHHC8BP, RP11-646I6.3, CLMN, RICTOR, RP11-169L17.3, ZNF587, FABP2, NALF2, MAB21L3, EFCAB3, WNT9B, TNFSF14, RGSL1, PLEKHD1, NOS2P3, SLC30A2, MYO3A

Transcription factor: KLF8 (KLF transcription factor 8)
